Organism: Gallus gallus
Source: Gene Ontology annotations
Aspect: molecular function
Evidence codes: IBA biological aspect of ancestor; IEA electronic annotation; ISS sequence or structural similarity

Genes annotated directly (4):
- EZH1 (enhancer of zeste 1 polycomb repressive complex 2 subunit): enables, IEA; IBA
- JARID2 (jumonji and AT-rich interaction domain containing 2): contributes to, IEA; ISS
- EZH2 (enhancer of zeste 2 polycomb repressive complex 2 subunit): enables, IEA
- WHSC1L1 (Wolf-Hirschhorn syndrome candidate 1-like 1): enables, IEA

GO term: histone H3K27 methyltransferase activity
Catalysis of the reaction: S-adenosyl-L-methionine + histone H3 L-lysine (position 27) = S-adenosyl-L-homocysteine + histone H3 N6-methyl-L-lysine (position 27). This reaction is the addition of a methyl group to the lysine residue at position 27 of the histone H3 protein.
Identifier: GO:0046976
Synonyms: histone H3K27 methylase activity; histone lysine N-methyltransferase activity (H3-K27 specific); histone methylase activity (H3-K27 specific); histone methylase activity (H3-K56 specific); histone methyltransferase activity (H3-K27 specific); histone-H3K27 methyltransferase activity
Parent terms: is a protein-lysine N-methyltransferase activity; is a histone H3 methyltransferase activity
Child terms with annotated genes: histone H3K27 trimethyltransferase activity (3); histone H3K27 dimethyltransferase activity (1)
